large ribosomal subunit
Xenopus laevis, Gene Ontology annotations

The larger of the two subunits of a ribosome. Two sites on the ribosomal large subunit are involved in translation, namely the aminoacyl site (A site) and peptidyl site (P site).

Identifier: GO:0015934
Synonyms: ribosomal large subunit
Parent terms: is a ribosomal subunit
Child terms with annotated genes: organellar large ribosomal subunit (12); cytosolic large ribosomal subunit (35)
Aspect: cellular component
Evidence codes: IEA electronic annotation

Genes annotated directly: part of, IEA (21):
- rpl6.L (ribosomal protein L6 L homeolog)
- rpl8.S (ribosomal protein L8 S homeolog)
- rpl26l1.L (ribosomal protein L26 like 1 L homeolog)
- uba52.S (ubiquitin A-52 residue ribosomal protein fusion product 1 S homeolog)
- rpl14.S (ribosomal protein L14 S homeolog)
- rpl27a.S (ribosomal protein L27a S homeolog)
- rpl23.L (ribosomal protein L23 L homeolog)
- mrpl15.L (mitochondrial ribosomal protein L15 L homeolog)
- rpl26l1.S (ribosomal protein L26 like 1 S homeolog)
- rpl27a.L (ribosomal protein L27a L homeolog)
- mrpl32.S (mitochondrial ribosomal protein L32 S homeolog)
- mrpl32.L (mitochondrial ribosomal protein L32 L homeolog)
- rpl17.L (ribosomal protein L17 L homeolog)
- rpl10a.S (ribosomal protein L10a S homeolog)
- rpl8.L (ribosomal protein L8 L homeolog)
- rpl6.S (ribosomal protein L6 S homeolog)
- mrpl30.S (mitochondrial ribosomal protein L30 S homeolog)
- rpl17.S (ribosomal protein L17 S homeolog)
- rpl13a.S (ribosomal protein L13a S homeolog)
- rpl31.S (ribosomal protein L31 S homeolog)
- rpl13a.L (ribosomal protein L13a L homeolog)

Further genes annotated to more specific terms (42):
- rpl18.S (ribosomal protein L18 S homeolog)
- mrpl52.S (mitochondrial ribosomal protein L52 S homeolog)
- rpl23a.L (ribosomal protein L23a L homeolog)
- rpl21.L (ribosomal protein L21 L homeolog)
- mrpl52.L (mitochondrial ribosomal protein L52 L homeolog)
- rpl12.S (ribosomal protein L12 S homeolog)
- rpl19.S (ribosomal protein L19 S homeolog)
- rpl35.L (ribosomal protein L35 L homeolog)
- mrpl45.L (mitochondrial ribosomal protein L45 L homeolog)
- rpl30.L (ribosomal protein L30 L homeolog)
- rpl18a.S (ribosomal protein L18a S homeolog)
- rplp1.L (ribosomal protein, large, P1 L homeolog)
- mrpl55.L (mitochondrial ribosomal protein L55 L homeolog)
- rplp2.L (ribosomal protein lateral stalk subunit P2 L homeolog)
- rpl7.L (ribosomal protein L7 L homeolog)
- rpl37.L (ribosomal protein L37 L homeolog)
- rpl19.L (ribosomal protein L19 L homeolog)
- rpl18.L (ribosomal protein L18 L homeolog)
- rpl37a.L (ribosomal protein L37a L homeolog)
- mrpl41.S (mitochondrial ribosomal protein L41 S homeolog)
- rpl23a.S (ribosomal protein L23a S homeolog)
- mrpl28.L (mitochondrial ribosomal protein L28 L homeolog)
- mrpl51.L (mitochondrial ribosomal protein L51 L homeolog)
- mrpl24.L (mitochondrial ribosomal protein L24 L homeolog)
- rpl30.S (ribosomal protein L30 S homeolog)
- rpl35.S (ribosomal protein L35 S homeolog)
- rpl5.S (ribosomal protein L5 S homeolog)
- rpl37.S (ribosomal protein L37 S homeolog)
- rpl12.L (ribosomal protein L12 L homeolog)
- rpl18a.L (ribosomal protein L18a L homeolog)
- mrpl40.S (mitochondrial ribosomal protein L40 S homeolog)
- rplp2.S (ribosomal protein lateral stalk subunit P2 S homeolog)
- mrpl41.L (mitochondrial ribosomal protein L41 L homeolog)
- rpl5.L (ribosomal protein L5 L homeolog)
- rpl3.S (ribosomal protein L3 S homeolog)
- mrpl20.L (mitochondrial ribosomal protein L20 L homeolog)
- rpl35a.S (ribosomal protein L35a S homeolog)
- rpl7.S (ribosomal protein L7 S homeolog)
- rpl3.L (ribosomal protein L3 L homeolog)
- rplp2l.S (60s acidic ribosomal protein p2 like S homeolog)
- rpl7a.L (ribosomal protein L7a L homeolog)
- rpl7a.S (ribosomal protein L7a S homeolog)
